GO term: glutathione gamma-glutamylcysteinyltransferase activity
Species: Caenorhabditis elegans
Database: Gene Ontology annotations
Description: Catalysis of the reaction: glutathione + Glu(-Cys)(n)-Gly = Gly + Glu(-Cys)(n+1)-Gly.
Identifier: GO:0016756
Parent terms: is a aminoacyltransferase activity
Aspect: molecular function
Evidence codes: EXP inferred from experiment; IBA biological aspect of ancestor; IDA direct assay; IEA electronic annotation

Genes annotated directly (1):
- pcs-1 (Glutathione gamma-glutamylcysteinyltransferase): enables, IDA PMID:11313333; EXP PMID:20221439; IEA; IBA
